adrenal gland development (GO:0030325)
Homo sapiens, miEAA, GO Annotations indirect mature

microRNAs (260):
hsa-miR-4455, hsa-miR-6877-3p, hsa-miR-6781-3p, hsa-miR-574-5p, hsa-miR-4685-3p, hsa-miR-5189-5p, hsa-miR-30e-3p, hsa-miR-3124-3p, hsa-miR-92a-2-5p, hsa-miR-4722-5p, hsa-miR-3126-5p, hsa-miR-4482-3p, hsa-miR-6875-5p, hsa-miR-6808-5p, hsa-miR-6867-5p, hsa-miR-4468, hsa-miR-30a-3p, hsa-miR-3679-3p, hsa-miR-4505, hsa-miR-215-5p, hsa-miR-548an, hsa-miR-4283, hsa-miR-6817-3p, hsa-miR-92b-3p, hsa-miR-4761-3p,
hsa-miR-5003-5p, hsa-miR-607, hsa-miR-670-3p, hsa-miR-190a-3p, hsa-miR-642a-5p, hsa-miR-4289, hsa-miR-6872-5p, hsa-miR-1256, hsa-miR-6510-5p, hsa-miR-19a-3p, hsa-miR-7110-3p, hsa-miR-4287, hsa-miR-122b-3p, hsa-miR-6789-5p, hsa-miR-5787, hsa-miR-3613-3p, hsa-miR-124-3p, hsa-miR-374a-5p, hsa-miR-4524a-5p, hsa-miR-6749-3p, hsa-miR-8485, hsa-miR-548ac, hsa-miR-8089, hsa-miR-766-3p, hsa-miR-155-3p,
hsa-miR-6720-5p, hsa-miR-3120-3p, hsa-miR-24-3p, hsa-miR-1208, hsa-miR-6083, hsa-miR-548bb-3p, hsa-miR-7159-3p, hsa-miR-3685, hsa-miR-4776-3p, hsa-miR-302b-5p, hsa-miR-5088-3p, hsa-miR-424-5p, hsa-miR-320b, hsa-miR-10b-5p, hsa-miR-423-5p, hsa-miR-1343-5p, hsa-miR-541-3p, hsa-miR-6132, hsa-miR-125b-5p, hsa-miR-2682-3p, hsa-miR-6838-5p, hsa-miR-320c, hsa-miR-3166, hsa-miR-6814-3p, hsa-miR-1285-3p,
hsa-miR-129-2-3p, hsa-miR-6793-3p, hsa-miR-6836-5p, hsa-miR-4301, hsa-miR-942-5p, hsa-miR-762, hsa-miR-4659b-5p, hsa-miR-4478, hsa-miR-373-5p, hsa-miR-6763-5p, hsa-miR-4711-5p, hsa-miR-3619-5p, hsa-miR-3611, hsa-miR-4649-3p, hsa-miR-3615, hsa-miR-106a-3p, hsa-miR-6860, hsa-miR-4763-3p, hsa-miR-939-3p, hsa-miR-15a-5p, hsa-miR-1250-3p, hsa-miR-503-5p, hsa-miR-4755-3p, hsa-miR-15b-5p, hsa-miR-548z,
hsa-miR-4749-3p, hsa-miR-1238-3p, hsa-miR-6884-5p, hsa-miR-6769b-5p, hsa-miR-582-3p, hsa-miR-6825-5p, hsa-miR-4684-5p, hsa-miR-612, hsa-miR-193a-3p, hsa-miR-605-3p, hsa-miR-19b-3p, hsa-miR-193a-5p, hsa-miR-6777-3p, hsa-miR-497-5p, hsa-miR-193b-3p, hsa-miR-7160-5p, hsa-miR-4530, hsa-miR-548t-3p, hsa-miR-371a-5p, hsa-miR-7703, hsa-miR-527, hsa-miR-2276-5p, hsa-miR-7845-5p, hsa-miR-891b, hsa-miR-761,
hsa-miR-519e-5p, hsa-miR-21-3p, hsa-miR-1207-5p, hsa-miR-181a-2-3p, hsa-miR-3929, hsa-miR-5001-5p, hsa-miR-103a-3p, hsa-miR-1236-3p, hsa-miR-4445-3p, hsa-miR-6769a-5p, hsa-miR-4469, hsa-miR-6873-3p, hsa-miR-3156-3p, hsa-miR-129-5p, hsa-miR-665, hsa-miR-4637, hsa-miR-192-5p, hsa-miR-6792-3p, hsa-miR-5590-5p, hsa-miR-4700-5p, hsa-miR-212-3p, hsa-miR-5007-3p, hsa-miR-372-5p, hsa-miR-27a-3p, hsa-miR-1827,
hsa-miR-4799-5p, hsa-miR-520f-5p, hsa-miR-532-3p, hsa-miR-518a-5p, hsa-miR-3151-5p, hsa-miR-10b-3p, hsa-miR-4492, hsa-miR-4659a-5p, hsa-miR-4253, hsa-miR-4651, hsa-miR-183-5p, hsa-miR-27b-3p, hsa-miR-485-5p, hsa-miR-608, hsa-miR-548h-3p, hsa-miR-17-5p, hsa-miR-744-5p, hsa-miR-1324, hsa-miR-498-5p, hsa-miR-320d, hsa-miR-3187-5p, hsa-miR-6892-3p, hsa-miR-877-3p, hsa-miR-6827-3p, hsa-miR-6766-5p,
hsa-miR-302d-5p, hsa-miR-4691-5p, hsa-miR-29c-5p, hsa-miR-4252, hsa-miR-505-3p, hsa-miR-5580-3p, hsa-miR-3183, hsa-miR-4489, hsa-miR-6862-5p, hsa-miR-4328, hsa-miR-6769b-3p, hsa-miR-3175, hsa-miR-196a-3p, hsa-miR-5006-5p, hsa-miR-616-5p, hsa-miR-129-1-3p, hsa-miR-9-5p, hsa-miR-4524b-5p, hsa-miR-4310, hsa-miR-2355-5p, hsa-miR-6824-5p, hsa-miR-561-3p, hsa-miR-4723-3p, hsa-miR-6849-3p, hsa-miR-6819-3p,
hsa-miR-9-3p, hsa-miR-7157-5p, hsa-miR-590-3p, hsa-miR-214-3p, hsa-miR-1266-3p, hsa-miR-320a-3p, hsa-miR-548al, hsa-miR-500b-3p, hsa-miR-548ap-3p, hsa-miR-939-5p, hsa-miR-4690-5p, hsa-miR-338-3p, hsa-miR-4278, hsa-miR-7152-5p, hsa-miR-4498, hsa-miR-374b-3p, hsa-miR-515-5p, hsa-miR-4429, hsa-miR-548b-3p, hsa-miR-548aa, hsa-miR-548d-3p, hsa-miR-4456, hsa-miR-6734-3p, hsa-miR-370-3p, hsa-miR-1292-3p,
hsa-miR-185-3p, hsa-miR-4775, hsa-miR-6893-5p, hsa-miR-6887-3p, hsa-miR-654-5p, hsa-miR-5011-5p, hsa-miR-6782-5p, hsa-miR-371b-5p, hsa-miR-940, hsa-miR-20a-3p, hsa-miR-4667-5p, hsa-miR-508-5p, hsa-miR-16-5p, hsa-miR-3150a-3p, hsa-miR-514a-5p, hsa-miR-3714, hsa-miR-340-3p, hsa-miR-4793-3p, hsa-miR-4731-5p, hsa-miR-6756-5p, hsa-miR-26b-5p, hsa-miR-29c-3p, hsa-miR-661, hsa-miR-622, hsa-miR-374c-3p,
hsa-let-7e-5p, hsa-miR-107, hsa-miR-6512-3p, hsa-miR-6873-5p, hsa-miR-7112-3p, hsa-miR-6515-3p, hsa-miR-1229-3p, hsa-miR-30d-3p, hsa-miR-195-5p, hsa-miR-646
